Organism: Rattus norvegicus
Source: Rat Genome Database disease ontology annotations
Evidence codes: ISO sequence orthology

Genes annotated directly (1):
- Pign (phosphatidylinositol glycan anchor biosynthesis, class N): ISO from ClinVar PMID:25741868

Disease: Bronchogenic Cyst
A usually spherical cyst, arising as an embryonic out-pouching of the foregut or trachea. It is generally found in the mediastinum or lung and is usually asymptomatic unless it becomes infected.
Identifier: DOID:9007363
Synonyms: Bronchial Cyst; Bronchial Cysts; Bronchogenic Cysts
Parent terms: is a bronchial disease; is a Cysts; is a Respiratory System Abnormalities
